LMO3
Homo sapiens, miEAA, NPInter precursor

microRNAs (4):
- hsa-mir-196a-2
- hsa-mir-6766
- hsa-mir-99a
- hsa-mir-99b
